Set: Urogenital Abnormalities (part 2 of 2)
Species: Homo sapiens
Database: Harmonizome dataset CTD Gene-Disease Associations
Description: The presence of any abnormality of the genitourinary system. (Human Phenotype Ontology, HP_0000119)
Link: http://ctdbase.org/detail.go?type=disease&acc=MESH:D014564
Set type: disease
Association: gene-disease associations by manual literature curation
Measurement: association by literature curation

Genes, continued:
OTUD5, UBN2, PSMB1, ZNF148, TMEM64, DAZAP1, PSMA2, IRX2, MMRN1, HAND1, CYP27B1, SLC44A3, SLC39A3, FABP2, APCS, CBLN1, CCDC91, ERGIC3, MPDU1, NCOA3, EXT2, SULF2, CHMP2A, SLC30A9, NUDT6,
PAX7, RTN2, CYP2E1, MAZ, CSK, ASPNAT, PSMB4, RSAD2, NCAPG, ABCD3, OSMR, PTCH1, NFE2L2, NCF1, GRIN2C, C1QA, MAPKAPK2, ACADVL, GPER1, PSMC5, TUBB2A, INSIG2, EBP, POSTN, SGK1,
CSDC2, FAT3, DKK4, OVGP1, SLC38A9, TEAD2, BRWD3, CCL28, ZNHIT6, CHRNA10, CDK18, CRB3, RBM4B, PLRG1, EIF3E, ASMTL, GPRASP1, DHX30, SURF6, PQBP1, SEMA3F, TMEM119, SNCAIP, UBL7, EIF3D,
IL33, SETD7, FAM89A, SAV1, NAA10, MYBPC2, FAP, PCK1, MEGF10, ELAC2, SCD5, ADH1A, LMO3, STX16, HTRA1, TMOD4, CFH, COL5A1, MAP2K4, TFPI2, SLC25A4, CASP7, ENO1, XBP1, TFF1,
HIPK2, CYP11B1, NAP1L1, CHRNB4, CD47, S100G, ID4, PNP, PTMA, TRIB3, BCL3, ZNF367, MXD1, BMP6, ESRRB, SERPINE2, S1PR1, PCNP, RSPH9, RESP18, SMYD1, SLC16A8, HGF, CREBL2, CENPP,
H2AC21, USP43, CASQ2, ZMYND11, ZNF395, POGLUT2, P3H2, AFMID, DAB2IP, XRN2, CARM1, LDB1, CHST8, KLHL14, NCOA6, HAND2, CHCHD2, RSF1, RPP40, UBL5, RNF115, AMMECR1L, COIL, HOXD10, PAIP2,
A1BG, OSBPL7, CPT1C, DIPK1A, ING4, RBM43, SYT13, HTATSF1, BTG2, WNT6, GTF2H3, SLC75A1, LEPR, ARAP3, CHEK1, GABRB3, ECE1, GLUD1, PNPLA2, IL24, ALDH3A2, NR5A2, AK4, ACTB, RPL6,
DDAH1, EIF5A, RTN4, RNASE4, SOCS1, RASD1, SCP2, PLOD2, UGT1A6, INPP4A, HMOX1, CPPED1, CPNE1, GGTA1P, FRYL, PHLDA3, ABCG8, MMP10, SYMPK, FILIP1, DLX4, TUBB6, RRAD, ARHGEF5, ARHGEF39,
IRAG1, SPTAN1, FAM13C, TF, AICDA, PPHLN1, ATAD1, MRPS25, TMEM53, NIFK, MAP3K8, NPY5R, SCARB1, SERPINA12, ACOT8, RASAL1, FBXO11, LRRN1, MRPL15, ERCC8, POLR3G, MICALL2, PIGC, GDF3, FIBP,
TAF12, RRP15, CDH6, SLCO2B1, KRT10, DBP, TRIB1, CYB5R3, DDIT4, FHL1, EGLN3, IFIT3, ECI1, TTK, SLC8B1, FGGY, CTSD, CEMIP, CYP2A6, KCNC3, USP31, ALG13, PPP1R1C, KCNT1, EPDR1,
XPR1, ABHD14A, SNRPE, PTPRH, RASA2, ACTN3, MECR, PAQR8, BLVRB, CIB1, MRPL24, EIF1AY, RASSF8, RASSF7, DDX27, BRI3BP, MDFIC, LAMC2, BLZF1, ARPC5, BCCIP, KYAT3, ISLR, CIRBP, SEC61B,
SQSTM1, MAFB, DNAJC3, RGS16, POU5F1, SDC1, HLA-DMB, ACOT1, B3GAT1, NUP93, PDCD11, DISC1, RAB38, NSL1, KIRREL1, SPTLC3, HNRNPH2, MCU, CADPS, SEC61G, GUCA1A, IWS1, PBRM1, NEDD1, H3-3A,
RND2, TM9SF2, TSPAN33, CAB39L, HES2, HOMER3, NXPH3, FRAS1, LDB2, OGFR, NOP53, LLGL2, LDLRAD4, LETM1, PRSS35, CACNB4, IL17RA, SOX7, SRPX2, VASH1, PPP3CA, RND3, PROM1, ACSL3, PLA2G7,
MTHFD2, ETS1, MCM7, ATP5F1A, ASPM, GATA6, NFKBIZ, PROS1, CSTB, TSHZ2, CACNB2, SKA3, ATRX, STAB2, FXYD4, POLE4, AOX1, SPP2, UBE2W, KITLG, XPNPEP1, ISG15, MLX, STIM1, TBX2,
LANCL1, WTAP, E2F4, SPRR2A, PPP1R13B, MOK, COX7A2L, SYNPO2, NRARP, APBA3, NSG1, GTPBP1, ATP8B2, MYOM1, PRSS12, MSRB2, STK24, GPSM1, SUGT1, ST7, CTNNA2, SCG3, FBN1, SNAI1, MVD,
ACP5, ADA, APP, GLRX, NR4A1, HLA-DRB5, LIAS, MBTD1, NRBP2, AHSA2P, UNC45B, ZNF207, ZP3, TSPAN18, SLC38A10, POPDC2, FTSJ1, SHISA5, C4A, ENPP5, CNNM3, HBG1, EPB41L3, OSR1, INSL6,
ATP10D, CREB3L2, DDX50, EYA1, EYA2, SDAD1, BYSL, CREBZF, PAN2, VWF, ARHGAP45, AMFR, UBC, GREM2, HMMR, LITAF, CEP68, SOX6, SOX4, RCOR1, CFL1, TLE2, SERTAD4, AQP9, RAF1,
MT2A, ADRB2, TUBB, HSPB8, GPAM, CPT2, RELB, DES, ANXA4, ABCC6, GABRB2, ADCY10, UPF2, GEMIN6, NTNG1, SH3GL3, MAS1, URB2, KAT14, UTS2, NAT8B, SYT4, CDC42EP5, PHF6, LRATD2,
THEM6, MAP4K1, SLC9A7, SRGAP2, FBXO21, NDN, ADCY1, CHAC2, TTL, AKAP8, GUK1, CEBPZ, NANS, MYL12A, PRPF40A, SLCO4C1, EBNA1BP2, RIPOR2, SPINK5, RYR3, BICD2, ABHD12, YPEL3, DIO1, MAP2,
LDLR, PFKFB3, ASS1, IL1A, NGFR, CD83, HERPUD1, PCK2, SLC1A1, FCGR1A, SHANK3, DVL3, COPZ2, GBP4, GHITM, RFX5, ARIH2, ELL3, EIF5B, GAPDHS, NUP205, DYSF, NDUFV3, DDIAS, NUP37,
AK5, PHF1, RBCK1, IRAG2, DGKZ, CDK13, PTGER4, KMT2E, PLIN5, ADAMTS1, CTBS, FYN, C1QTNF5, NUCB1, PTS, DENND2B, PLA2G2A, SLC6A20, HK2, CCNDBP1, TCEA2, RORB, HSPB2, RBM8A, SPHK1,
GRPEL2, PDZD2, QKI, ELMO1, TRIM14, SOX9, DEPDC7, TOP1, SP110, PEG10, AGFG1, UBE2V2, SPATA45, CLRN2, SPACA5, ARHGEF33, OR52E2, CCK, CAPN2, TUBA1A, ZNF784, HHIPL2, SCN2A, SLC22A7, CPT1B,
RTL3, LURAP1L, ABCC5, ERBB3, RDH5, TTC39A, BCL2L14, INSM1, KDSR, RAB5B, PARPBP, GNB3, RAB15, PAK6, PCBP4, WDR45, MGAT1, NUMB, ECHDC2, TCEAL8, MAD1L1, TMEM100, NPHP1, KIF5C, BEX1,
NUS1, APPL2, PRKX, ECHDC3, EIF6, TTC39C, LYSMD2, CUL5, HAPLN1, STRN3, DDX3Y, DOK4, MCFD2, ITM2A, EP300, DNER, FOSL2, DUSP5, PLG, PARP1, IL33R, NR1D1, THBD, PIK3IP1, CUX2,
LDHB, COL4A1, ZSWIM6, DUSP9, ACO1, SLC27A4, CD164, ATP6V0E2, KIT, AP2M1, NRIP3, PNPO, MTFR1, STAMBPL1, RSL1D1, ME2, SYTL2, COPB2, MTAP, ECHDC1, SH3BGRL3, EFNA5, DSTN, BET1L, CBX1,
CRLS1, RALGAPA1, NPHP4, CFTR, TGFBR1, MYLK, GAPDH, AGTR1, RBP1, GJB1, SERPINH1, IL18, MAN1A1, PON1, AGXT2, TTF2, UCHL5, NDUFA2, LDHD, WNT10B, CLINT1, RAB6A, SPART, RTN1, PSMD13,
IMPACT, SLC39A11, GTPBP4, PRODH2, PCBP1, WDR12, ECH1, TAF9, ITPK1, AGPAT4, MMP12, HIPK1, WLS, SNX5, TLE3, PDE9A, CYB561, PGRMC2, TNPO1, RPS9, PLEKHA2, TCOF1, SNN, TRIM25, LPGAT1,
NCF2, PMP22, VDAC1, JADE1, PPARA, PDK1, MAP2K6, MSH2, AGT, STAT1, EPHA5, FLRT3, GAP43, GNAL, GFI1, CCT8, GFOD1, DNMT3L, PLEKHA1, ABR, SPATA20, SMAD9, TCF21, FZD6, CPLX1,
PNKD, CACNB3, HYAL1, MYH14, SIVA1, PDSS1, ARL3, CLIC5, PRPF8, BMP2K, SCN3B, SNX16, SGCB, MC2R, LARP6, RUVBL2, NR2C1, TAOK1, RERG, SPA17, FZR1, BCL2L13, MYL6, PLD1, ITGB3,
PTGES, OR2K2, CCP110, LOXHD1, PRR32, TPGS1, NXNL1, SCP2D1, RBM12B, SPINT3, NIBAN3, LRRC72, LMNTD2, PLPP4, PIK3CA, HLA-DQA1, EFNA3, FNDC11, STK32C, OPLAH, CPA1, LIMK1, TMEM176B, RFK, TRPS1,
MFHAS1, SLC27A3, HRAS, RHPN2, SLC39A7, BOP1, MYCBP, PPP2R5E, IRF5, PLEKHA5, ECI2, ART3, BACC1, ANP32B, EWSR1, RPL9, MANEA, NXF1, PPP5C, RGL1, ASB12, AGTRAP, SNRPA, LCTL, SOCS5,
FJX1, PCOLCE2, COL13A1, NEBL, MCL1, FGG, CYP7B1, VLDLR, SLC11A2, DDC, IL4, MEG3, SERPINA1, MACROH2A1, SLC22A5, UNG, KCNAB1, UGT2B7, TMOD1, SFRP4, PSMD7, TOB2, ATP2A3, CTPS2, CDS1,
AQP5, TCEA3, PALMD, PURA, INTS6, B3GNT2, DSG2, PBLD, PPAN, WDR4, MEN1, SAMHD1, PDCD2, NPR2, RFTN1, TREM2, HSF1, PPARGC1A, ZFHX4, UQCRH, CMA1, ABHD1, ATP1B2, GRHPR, ETNPPL,
TYK2, ABCD2, CDK16, DAO, RIPK4, DLEU2, CD3G, SLC44A1, FOXD1, CNBP, SRSF11, OGFRL1, PTPRZ1, PDGFRL, FGF13, RCC1, CAPZB, ALDH8A1, BSPRY, RUVBL1, DEGS1, WNT3A, AP1G1, CYP24A1, CREB5,
EPAS1, SAP18, RPS11, TLE1, FGB, PTBP3, STS, HES1, AKR7A3, TRAIP, TIMP4, CKAP2L, SLC25A27, PLXDC2, GSN, ADORA2A, ZBP1, MMP16, PAPSS1, GRM2, JDP2, GPM6B, WNT7A, RAD51B, DPT,
ETF1, EHBP1, RBBP7, SEMA3B, SEPTIN11, ABCE1, ITM2B, ZMIZ1, BCL6B, ARHGAP22, NEK4, PAFAH1B3, GRIK2, RCN2, VASN, ASRGL1, MAPK4, PIPOX, CRIM1, PALM2AKAP2, FOXO1, IL2RA, PLIN2, ZNF274, TIMMDC1,
TOPAZ1, RUFY4, TGM6, TTLL13, DMRTC1B, OXLD1, ATF2, PDP2, CMPK1, DSCC1, VAMP1, THPO, PIM3, LHX2, PPID, FGR, REV3L, TRIM28, PCYT1A, GALNT10, REEP5, FCGRT, RNF13, GTF2I, QPCT,
PLD3, MYBBP1A, PSMD6, GALNT3, NPTX2, SERPINF2, TENT5C, NDUFS5, OCLN, FOXC1, PAPOLA, CLDN11, MEIS2, APBB2, ELK3, C3orf70, ALDH7A1, UBE2QL1, PPP6R1, ARG2, DNAJB9, UGT1A8, IFRD1, GCGR, COX7A1,
SKA1, FGA, MAGI1, MSMB, UOX, CYP2R1, KCNB1, SELPLG, LRP4, FAM111A, CPM, RHO, IFI44L, ZC3HAV1, PTPN13, AMIGO2, PIK3C2A, GNAT1, GFPT1, FILIP1L, RBM14, PELO, EHD1, FRMD4B, BCL11A,
GABRG2, FDPS, DIO2, GGT1, GSS, RAPH1, GIPC2, ACTA2, RSRC2, RPS24, CD81, DEFB1, GPM6A, SYT1, BEX3, SLC31A2, ARL4A, PMM1, PUS1, BCAT2, TFR2, EEF2, SEC31A, TIMM17A, RHOBTB3,
RAB32, MYO5B, FAM13A, BID, INSR, CXCL8, CDKN1C, MAPK9, CYP3A7, NFYA, CYB5A, GDPD3, TNFRSF12A, MAPKAPK3, RBMX, HIBCH, KLF11, ACOT4, ADAM19, RFC2, PPIC, CTBP2, PXMP2, CPOX, GALNT1,
NRGN, NDUFA3, FBXO9, HES5, CPNE8, OSBPL1A, RAI14, LAMA4, TAP2, PREP, PRRX1, ARL4C, SLC39A6, CCL3, PPP1R1A, COLEC12, NARS1, GDPGP1, GCH1, FGFR1, ITPRID1, NLRP2, PCDHA8, CCDC175, MLIP,
GALNT14, IQSEC3, PLPPR3, DCDC1, PDZD9, TSGA13, MAGEB16, GGNBP1, TMPRSS11A, MAMSTR, ARHGEF38, PLEKHD1, TMEM179, XKR7, POM121L2, C1QC, LYZ, CENPI, CAPNS1, PDE2A, RCN1, TAX1BP3, POLQ, VAMP2, DRC10,
MCF2L, MARCO, LAMB2, SLC25A30, ZP1, CD34, DHRS9, IFI6, RAB20, AQP3, FETUB, TNNI2, UCK2, RBM20, L3MBTL1, SOHLH1, LIX1, SSTR3, ARHGAP29, STIL, PLAC8, S100A13, ALAD, SULT1C2, CD3D,
CSNK2B, LYPLA1, FGFR2, SEMA5A, EDEM1, SERP1, MAPRE1, INA, MACF1, ATXN1, GJA4, AKAP1, S1PR3, MYOF, ST3GAL6, C6, ANTXR1, GALM, OGN, CRYM, BCL2L1, NR1H4, RELA, CENPK, KNTC1,
RANGAP1, CD82, ATP1A3, GPC3, VSNL1, NEK6, PGM3, ANGPTL2, TPR, VAMP8, NUDT4, TEF, PIGR, ATP6V1B2, ACP3, SRPX, NGEF, RAB3D, SORBS2, NECTIN3, CARHSP1, RABGGTB, CENPU, PAK2, THBS4,
PRDX2, IRF1, KLF6, OIP5, TYRO3, KCTD12, CD53, DHX9, HMGCL, OAS1, ESM1, N4BP2L1, TMED2, PRNP, TANK, PPP1R3B, SPARC, IMPA1, PSMA6, GSPT1, RNPEP, ZYX, HOPX, UBE2L3, F13A1,
PRKAR1A, SARDH, LBH, RRBP1, BST2, WDHD1, PPRC1, LAMA2, CCDC83, SNHG14, CCDC70, GBX1, MBOAT4, FRMPD4, MRGPRX2, TSPEAR, TNIP3, KSR2, LILRA6, CREBBP, ACER1, DNAJB8, ETFBKMT, SETD3, CES2,
NSF, GNA12, MRPS21, ANXA7, NPIPB3, ESCO2, SPTLC2, SGK2, GALE, CD151, PLB1, WNK3, SSR1, SSR3, JMJD6, MID1IP1, MARCKSL1, CRYL1, CRY1, SUMO1, SPATA3, TSLP, DDX21, FBXW4, BCL7B,
CCDC43, GLT8D2, ADAMTS19, LONRF2, PDGFRB, SAA2, TCN2, CLEC7A, ECM1, GATA1, RPL5, APOM, ICAM1, CDK5R1, SMO, RDH11, SPRY4, ELOVL3, EEF1A2, SERPINI1, MTHFD1L, PKP2, LY86, CLIP1, HSPA9,
PPM1A, TMEM37, TSKU, KCNK1, CDH17, ARRB1, OXCT1, LMO7, SRSF3, CYC1, SULF1, APRT, EI24, CRELD2, TCF3, PLCE1, TJP2, CCT6A, SLCO3A1, TYROBP, EFHD1, DKK3, FLNC, TRIB2, MANF,
ATP2A1, DAXX, KLKB1, HEPH, RPS6KA2, PSIP1, COX7C, RPS15, PNPLA3, PLA2G4A, ERCC6L, CASP6, KCNQ2, EVI2A, XRCC6, USP14, PSMC1, ARID1A, HNRNPA3, CREG1, SLC6A13, SLC13A2, RBM39, IMPDH2, NBL1,
PPAT, RECK, NNMT, FCRL5, CCL5, POMC, RPN2, ITGAD, PLA2G2E, BBOX1, SLC4A5, SMIM1, TBATA, MYRFL, LRRC55, NANOS2, CLEC12B, CPNE9, SCRT2, BOLA2, DSCAM, ACTRT2, ITGA7, HOXD4, HDAC4,
AMIGO3, PITRM1, DRG2, TBR1, TEKT2, ATP5PO, APOA5, ITIH4, RAB36, KLK9, ARNT2, CLIC1, HTR2A, PAPPA, CTTN, RHEB, CDKN2D, POMGNT2, PLAC1, GART, WFIKKN1, RAPGEF4, CTIF, ECPAS, MANEAL,
PERP, HAS3, PLD5, RPL27A, RBBP8, RANBP1, CFAP97, HDAC3, TCF7L2, EPHX2, FCGR2A, NR2F6, OPRL1, E2F7, DNM1L, RPL10, SOAT1, BIN1, KRT18, AK3, FDX1, ADM, CD4, TM7SF2, NF1,
DTL, DDX17, RPS2, UNC5B, RPS27, GARS1, MAPK13, RHOU, CRK, TMT1A, RUNX3, GPSM2, PECR, RAB14, CYP2F1, CHUK, FANCI, STEAP4, SMC1A, CADM1, TNFRSF25, ABHD4, AGO2, SLC7A7, E2F3,
DUSP8, LRAT, PPIB, COL6A2, DDIT4L, ST3GAL5, PTH1R, MXI1, APOB, GPRC5A, NET1, MDM4, LEP, GADD45B, FSHR, KRT14, VWC2L, MSS51, PTMS, WWOX, MKNK2, PRDM9, TBC1D21, NUPR2, CCDC60,
LRRTM3, RBBP6, FAM3D, CLDN5, FCER1G, GLIPR1, FZD7, MAP2K2, TPM2, SCARB2, UQCRC1, STK39, RIPK1, HSD17B12, CRIP1, CORO1A, OTOG, AUP1, PEDS1, ASNS, TSPAN11, SORCS1, CRTAC1, TPPP, RCSD1,
COX20, PAF1, KRT86, EXOSC10, NKIRAS2, ACTR8, BORCS5, HPN, PDX1, CHST13, GRK5, AASDH, MTG1, GXYLT2, PAX1, ALB, QSOX1, SLC5A3, CDA, IFI30, BASP1, CDCA7, PFKM, OTC, ELL2,
EIF1, TM4SF1, ARHGDIB, CACNA1G, NEDD4, HAO2, IFITM3, MT-CO2, ERO1A, CSF3, SRXN1, NRP2, SLC4A1, CSAD, KIF22, KCNJ2, OPTN, STAT5B, LIPG, CDK5, STOM, GPC1, CXADR, UBB, PIK3R3,
PGM1, BCAR3, HEY1, MYH9, KAT2B, CHAF1A, CHRNA5, MDH2, SMARCA4, AZIN1, EMP3, ARL6IP5, KBTBD12, PCDHB11, BMPR2, PPARG, BEGAIN, BRINP3, LCA5, STARD3, TBC1D32, KCNN2, BPIFB6, POU5F2, KIF17,
ZBTB39, NOL4, ZFP57, SLC46A2, MYH13, TMEM59, NME2, IL1RN, GPX3, SNAP91, NOP2, EDNRB, PRODH, RETSAT, FBXW11, METAP2, EIF4G1, PGRMC1, CNRIP1, RGS3, CLCN4, FAM131B, FBXL8, CHORDC1, PDPK1,
TUBA4B, RMDN3, ODF2L, ALOX12P2, PLEKHA3, OPRM1, KMT5C, CRYGS, OLFM3, NELFCD, MLANA, TDH, CRYBA2, ZNF423, DBNDD1, SSH3, MGAT4A, KLHL11, DRG1, RSPO2, VMA22, CALM3, DIO3, PPP1R10, HRH3,
BAK1, CEL, H2AZ1, PYGM, PXN, CNN1, FAH, DCXR, CDKN1B, KMT2A, LAMC1, TP53INP1, VDR, F8, BGN, PSMD1, SERPINB5, PCSK5, LOXL2, GFRA1, ENPP1, EIF4A1, PSME1, TPT1, EPOR,
PRKACA, PLS3, RAMP1, IVL, PDLIM7, CNR1, AREG, TXNL1, MAFK, BCAR1, DEPDC1, USP18, AS3MT, LAMA5, STX18, MB, MDGA1, MYLIP, PJVK, DEUP1, ZBTB49, SOX2, EIF2AK2, LAMA3, IHH,
PELP1, GZMM, SNAPC2, ZNF697, TIPRL, PRAP1, PADI1, WRAP53, E2F2, GCOM1, NRSN1, RYR2, NUP188, NDNF, PNMA2, RLBP1, LTK, F3, USE1, PYGO1, CALD1, STAP1, MRPL51, THAP2, LRP1B,
TREX2, DNAJB6, RPS6KA1, AIF1, PPIF, TMEM35A, CA11, SH3BP5L, TSLIG1, PPIL6, ZNF22, SLC5A1, ERBB2, E2F1, ANKRD1, ESRRA, KRT1, AK2, BACH1, MITF, PTGIS, SLC7A2, ITGA4, EFCAB11, ACKR3,
LAMB3, APOC1, IDH3A, PODXL, MTUS1, GRB10, TCF19, TRAF2, NQO2, ZNF613, RBM3, CCL21, ARHGEF37, SEBOX, RB1, SRRM4, RMRP, CSMD3, DUSP19, KCNG4, VSIG10, CHCHD1, ALDH3B2, PSMC4, SUPT4H1,
SNX33, UGT3A1, NPR3, COQ8A, AKR1D1, KSR1, DLD, PWWP2B, EIF3G, TBXAS1, HOXB3, GPT, OBSCN, SNAPC4, HELB, SLITRK1, BCAP31, LOXL3, FBXL15, SOX12, GMEB2, VBP1, ZNF521, ENTR1, CRNKL1,
CYS1, PIGY, EIF4A3, SRPK3, SPIRE2, SLC27A6, MRPL28, MRPL52, RNF150, ASPHD1, IL7, RNF185, TAF1A, FKBP1A, CDCA2, CKAP2, AHCY, GABBR1, DCLK1, PRKAA2, PAICS, PMAIP1, PROCR, NOLC1, SPAG5,
CD14, HADHB, EPHA2, SDF2L1, PAWR, GATA2, PC, UCP2, ANKLE1, BAG1, MMP3, LMBRD2, NRAS, MAL, PCDH11X, PAM, FAT2, ERCC2, GABRB1, KRT5, STC1, TCHP, FOXA2, KCNG2, PNPLA5,
DOK6, HPX, HBE1, SLC41A1, FBXW9, AATF, NOMO1, LHX5, CCDC106, SPATA2, DPM3, DKKL1, CPED1, KCNF1, TMEM209, PTGER2, MPPE1, TSPOAP1, VSX2, CACNA1S, MYO18A, FAXDC2, GLRB, RARG, MARVELD3,
PTK7, ANGPT1, FMO5, KRTCAP3, SLC9B2, POT1, EMC6, EFNB2, HMG20A, TRUB2, ASCC2, PYCR2, ZUP1, THEMIS2, CRYBB1, ALPK3, CCDC3, SVIP, SMOX, MTCL1, ADH4, OLFM4, FOXI1, ZNF608, SERPINE1,
COL1A2, TGM1, ACADL, ATR, AIFM1, CKS1B, SOD2, GEM, AVPR1A, IL23A, HTATIP2, STAT6, MECP2, MVP, PRKCD, DUSP10, TMEM160, EBF2, SNTG1, TTLL5, DBH, KRT78, LCN12, QRFPR, PDE6H,
OCIAD2, PPP2CA, DNTT, NFAT5, JAGN1, ASB6, SLC25A20, SYNCRIP, CGA, PAH, RND1, PRR5L, CPNE2, EPS8L3, EGFLAM, AP3B1, ACTL6A, MIOS, USP46, EPHA8, COPS3, NCAPH2, PLAU, FTSJ3, PSENEN,
MFF, IMMP1L, GGA3, CNOT4, PHOSPHO2, TMEM186, TNFRSF10C, TRAF7, HIC2, E4F1, CNOT1, GPR83, SLC35A4, GRAP, BEND5, LYPD3, ZCCHC18, FEZF2, SREK1IP1, KCNK15, TM4SF5, CELF4, DGUOK, THSD7A, GPR87,
UTF1, RELN, ALAS2, TNNI3, IFNGR1, F2, ABCC4, IL2, PAX6, ALDH1A3, ARRDC3, HNRNPA2B1, PPP1R12A, SMAD4, COL6A1, KRT71, BARX2, NOS1, ABCA13, SREBF2, CATSPERD, ULBP1, PALM, GIMAP8, CORT,
CCDC116, ARHGDIA, HK1, CEBPG, GRIP1, CPNE4, MEGF8, TEAD3, TOMM40L, CYP4A22, GLUD2, DNAJC8, RFXANK, GSDMD, LHX9, ZBED5, ROGDI, UBE2F, STARD7, AHCYL2, VTI1A, TBC1D10A, TBC1D19, PF4, UBQLN4,
SUFU, POU3F2, DCAF13, LSM14A, COL23A1, ALDOB, LPCAT4, IFT56, PHF23, CD248, IKBKG, MRPL39, POLDIP2, MRPS23, LIG1, ANGEL2, SLC35B4, MYT1L, SLC16A5, ENO3, BOC, TRNP1, CAMTA2, SALL4, EPB41L4A,
ACSF3, KCNK6, FNIP2, NOC2L, PIEZO2, WAC, GET3, FREM2, ZNF503, ASPHD2, ARHGAP8, POLR2B, ANKIB1, MYL10, RCAN1, PHLDA2, IL1B, FABP7, ADIPOR2, AGTR2, BIK, CEACAM1, MAT1A, DAB2, VASP,
COMT, ACSM2A, ANPEP, TTC28, PCP2, GRAP2, PYGL, ARHGEF15, PROKR2, OBI1, SLC4A10, DPP10, TRPC7, IL15, UPP1, ENTPD3, PURG, SMAGP, STMN4, FAHD2A, FCHO2, TADA2A, DUT, WASF1, CCDC127,
VNN1, HCRTR2, DTX1, ZNRD2, ZCCHC12, TMEM132A, CTNNBIP1, PRKAR1B, ANGPTL7, CDC23, EBAG9, ENPP4, SZRD1, HAPLN3, EXPH5, ANAPC10, VDAC3, VCAN, POU4F1, FCRLA, TCTA, MAP3K10, ETS2, IGDCC3, TOR2A,
MRPL53, DPF2, MORF4L1, MKRN2, PHF5A, PCBP3, SMTNL2, TBC1D24, NLGN3, FZD10, DAZL, TM9SF4, KCNH5, RPE, ILKAP, FRMD3, NPVF, ATP23, C1QB, VCL, F7, CALCA, SRC, CYP4B1, SYP,
MEF2C, PTX3, BARHL1, ANKRD34A, TMTC3, HELLS, TMEM252, RETNLB, DRC3, CLEC5A, KCNMB2, TM4SF20, KIN, DNASE2B, ST6GALNAC6, CEP164, SAG, AP2A1, GRIN3B, B4GALT4, ZWINT, ABCD4, EFTUD2, HBS1L, SNX7,
IL11RA, MAK16, USP8, ITGA5, PHF7, SLC27A2, CLCNKA, NEUROD2, ARHGEF10, SCAF4, RNF187, CC2D1B, SLC5A11, PPOX, FKBP9, BLOC1S1, ZMYND19, TAF6, WDR75, PRAME, SLC8A3, NENF, SNX2, NOL7, HPDL,
CNTN3, CNIH4, ANAPC7, PLA2G12B, ARFRP1, ALG9, SSU72, DTNBP1, ZDHHC5, RALGPS1, MRPS33, WDR62, CACHD1, RBL2, ALG3, DPH2, TAF4B, COL9A1, RNFT1, MPV17L, MAN1A2, ARHGAP28, NAP1L4, EXOSC7, CDC50B,
LPAR3, TSN, ZNF641, PPP4R4, UGGT1, WWC3, MGARP, FBXO6, LBP, TLX2, AOPEP, RAE1, GGNBP2, SIX3, CYP26C1, ALOX5AP, NRF1, PIR, HLA-A, MYO19, STK35, EPB41L5, ACTR3B, KEL, TNRC18,
DISP2, LTA, PLA2G3, SLC38A2, NOS3, HEXB, DNM3, GBP2, CFD, PLA2G2D, GATM, SH3RF2, F5, SERF2, CTSK, ACSBG1, RIOK1, ITGB1BP2, KATNB1, DOK5, LTB4R2, ART5, AFF3, LMOD1, CHAD,
NDFIP1, SEZ6, FGD6, SERGEF, POMP, ORC2, MMD2
